Organism: Bos taurus
Source: Gene Ontology annotations
Aspect: molecular function
Evidence codes: IBA biological aspect of ancestor; IEA electronic annotation; TAS traceable author statement

Genes annotated directly (5):
- BAZ1B (bromodomain adjacent to zinc finger domain 1B): enables, IBA
- CDK1: enables, IBA
- CDK5: enables, TAS PMID:8846918
- HASPIN: enables, IEA
- HIPK4: enables, IEA

Further genes annotated to more specific terms (13):
DYRK1A, VRK1, ATR, RPS6KA4, PRKACA, DCAF1, BUB1, PRKCB, JAK2, CHEK1, PKN1, AURKB, CDK9

GO term: histone kinase activity
Catalysis of the transfer of a phosphate group to a histone.
Identifier: GO:0035173
Parent terms: is a protein kinase activity; is a histone modifying activity
Child terms with annotated genes: histone H1 kinase activity (3); histone H2A kinase activity (2); histone H3 kinase activity (8); histone H2AX kinase activity (3)
